SAP30 (Sin3A associated protein 30) (part 1 of 6)
Homo sapiens, GTRD 20.06

Method: at least one ChIP-seq meta-cluster of the factor in the promoter, -1000 to +100 bp from the transcription start site

Bound genes (15469):
5S_rRNA, A1BG, A1BG-AS1, AAAS, AACS, AADAT, AAGAB, AAK1, AAMDC, AAMP, AAR2, AARS1, AARSD1, AASDH, AASDHPPT, AATBC, AATF, ABALON, ABAT, ABCA11P, ABCA15P, ABCA17P, ABCA2, ABCA3, ABCA4,
ABCA6, ABCA7, ABCB1, ABCB10, ABCB6, ABCB7, ABCB8, ABCB9, ABCC1, ABCC10, ABCC13, ABCC4, ABCC5, ABCC5-AS1, ABCC9, ABCD1, ABCD2, ABCD3, ABCE1, ABCF1, ABCF2, ABCF3, ABCG2, ABCG4, ABHD1,
ABHD11, ABHD12, ABHD13, ABHD14A, ABHD14A-ACY1, ABHD14B, ABHD15, ABHD16A, ABHD17B, ABHD17C, ABHD18, ABHD2, ABHD3, ABHD4, ABHD5, ABHD6, ABHD8, ABI1, ABI2, ABITRAM, ABL1, ABL2, ABLIM1, ABLIM2, ABR,
ABRACL, ABT1, ABTB1, ABTB2, ABTB3, AC000035.1, AC000403.1, AC001226.1, AC002310.2, AC002310.4, AC002384.1, AC002428.2, AC002456.1, AC002470.1, AC003035.2, AC003102.1, AC003965.2, AC003982.1, AC003986.1, AC003986.2, AC003986.3, AC003991.1, AC004156.1, AC004233.1, AC004233.2,
AC004257.1, AC004471.1, AC004637.1, AC004706.1, AC004771.3, AC004771.4, AC004803.1, AC004825.2, AC004832.4, AC004837.3, AC004839.2, AC004854.2, AC004895.1, AC004908.2, AC004918.4, AC005005.3, AC005072.1, AC005225.2, AC005229.4, AC005288.1, AC005332.1, AC005332.4, AC005342.1, AC005523.1, AC005537.1,
AC005540.1, AC005606.2, AC005614.1, AC005618.1, AC005625.1, AC005696.1, AC005779.2, AC005785.1, AC005837.4, AC005901.1, AC006026.3, AC006064.1, AC006116.9, AC006148.1, AC006213.2, AC006238.1, AC006299.1, AC006305.2, AC006483.2, AC006504.7, AC006511.4, AC006960.3, AC006974.2, AC007029.1, AC007036.2,
AC007220.1, AC007250.1, AC007349.3, AC007405.3, AC007493.2, AC007496.1, AC007563.2, AC007663.4, AC007834.1, AC007881.3, AC007922.1, AC007950.2, AC007991.2, AC008060.2, AC008115.1, AC008115.3, AC008403.3, AC008406.2, AC008406.3, AC008443.3, AC008494.3, AC008543.5, AC008555.3, AC008572.1, AC008608.2,
AC008622.2, AC008641.1, AC008655.2, AC008686.1, AC008735.2, AC008738.1, AC008750.5, AC008760.2, AC008764.6, AC008764.7, AC008825.1, AC008875.1, AC008897.2, AC008906.2, AC009097.4, AC009118.2, AC009126.1, AC009127.1, AC009133.2, AC009133.4, AC009148.1, AC009163.6, AC009163.7, AC009309.1, AC009403.2,
AC009446.1, AC009486.1, AC009487.1, AC009495.3, AC009511.2, AC009522.1, AC009560.1, AC009652.1, AC009812.1, AC009831.1, AC009951.5, AC009961.1, AC010205.1, AC010223.1, AC010266.1, AC010271.2, AC010319.3, AC010320.1, AC010325.2, AC010327.5, AC010333.3, AC010336.1, AC010463.2, AC010504.1, AC010632.1,
AC010654.1, AC010719.1, AC010761.2, AC010761.6, AC010894.3, AC010913.1, AC010976.1, AC010980.1, AC010997.3, AC010997.5, AC011005.4, AC011333.1, AC011445.2, AC011455.1, AC011468.5, AC011479.3, AC011481.1, AC011491.3, AC011495.3, AC011500.3, AC011518.1, AC011524.2, AC011731.1, AC011773.1, AC011815.1,
AC011939.2, AC012306.2, AC012313.7, AC012313.9, AC012317.1, AC012358.3, AC012368.1, AC012417.1, AC012467.1, AC012485.1, AC012508.1, AC012615.1, AC012615.4, AC012615.5, AC012676.3, AC013356.3, AC013403.2, AC013553.4, AC013565.3, AC013731.1, AC015726.2, AC015795.1, AC015802.4, AC015813.1, AC015849.2,
AC015871.4, AC015912.3, AC016027.1, AC016257.1, AC016550.1, AC016700.3, AC016738.1, AC016773.1, AC016877.3, AC017116.1, AC018410.2, AC018558.3, AC018653.1, AC018653.3, AC018730.1, AC018761.2, AC018926.2, AC019131.1, AC020558.1, AC020658.2, AC020659.2, AC020661.2, AC020765.2, AC020900.1, AC020910.5,
AC021242.3, AC021491.1, AC022007.1, AC022098.2, AC022144.1, AC022146.2, AC022154.1, AC022182.1, AC022201.2, AC022364.1, AC022535.1, AC022613.2, AC022706.1, AC022916.1, AC023347.1, AC023790.2, AC024267.6, AC024575.1, AC024610.2, AC024651.2, AC025048.1, AC025162.1, AC025165.5, AC025262.1, AC025287.2,
AC025437.5, AC025442.1, AC025580.3, AC025766.1, AC026124.2, AC026191.1, AC026202.2, AC026202.3, AC026461.3, AC026471.1, AC026471.4, AC026691.1, AC026726.1, AC026770.1, AC026979.1, AC027031.1, AC027031.2, AC027307.1, AC027307.3, AC027449.1, AC027644.3, AC027682.2, AC027682.6, AC027688.2, AC027808.2,
AC034102.3, AC034102.6, AC034206.1, AC034223.1, AC040914.1, AC044849.1, AC048341.2, AC048344.4, AC051619.7, AC051619.8, AC055811.3, AC064801.1, AC064802.1, AC064836.3, AC067750.1, AC067751.1, AC067930.1, AC068025.1, AC068205.1, AC068205.2, AC068385.1, AC068389.2, AC068418.1, AC068580.1, AC068675.1,
AC068724.1, AC068790.6, AC068792.1, AC068831.6, AC069148.1, AC069185.1, AC069213.1, AC073263.2, AC073288.2, AC073314.1, AC073359.2, AC073389.1, AC073508.3, AC073578.2, AC073842.2, AC073957.1, AC074032.1, AC074044.1, AC074050.2, AC074099.1, AC074135.1, AC074389.3, AC078846.1, AC078850.2, AC078909.1,
AC078929.1, AC079305.1, AC079305.3, AC079313.2, AC079447.1, AC079600.3, AC079610.1, AC079834.2, AC079921.2, AC080013.5, AC080075.1, AC083843.2, AC083880.1, AC084018.1, AC084082.1, AC084211.1, AC084809.1, AC084871.1, AC087164.1, AC087239.1, AC087276.2, AC087280.2, AC087284.1, AC087289.2, AC087388.1,
AC087477.5, AC087623.2, AC087741.1, AC087752.3, AC090115.1, AC090360.1, AC090409.1, AC090587.2, AC090607.5, AC090617.1, AC090826.2, AC090844.2, AC090912.1, AC090952.2, AC090970.2, AC091133.3, AC091271.1, AC091564.2, AC091564.5, AC091564.6, AC091736.1, AC091826.2, AC091965.1, AC092067.1, AC092117.1,
AC092119.2, AC092143.2, AC092279.1, AC092295.1, AC092332.1, AC092468.1, AC092720.1, AC092807.3, AC092818.1, AC092944.1, AC093074.1, AC093159.1, AC093249.2, AC093283.1, AC093503.1, AC093512.1, AC093620.1, AC093677.2, AC093904.1, AC096536.2, AC096649.1, AC096745.2, AC097358.2, AC097639.1, AC097641.2,
AC098850.2, AC098934.4, AC099343.2, AC099508.1, AC099524.1, AC099811.1, AC099811.5, AC100778.2, AC100778.3, AC100781.1, AC100788.1, AC100791.2, AC100830.2, AC100835.1, AC102945.1, AC103724.3, AC103858.2, AC103952.1, AC104123.1, AC104187.1, AC104237.2, AC104260.1, AC104389.5, AC104472.1, AC104521.1,
AC104564.2, AC104564.3, AC104662.2, AC104777.2, AC104985.2, AC105020.6, AC105137.2, AC105935.1, AC106028.2, AC106037.2, AC106052.1, AC106739.1, AC106820.4, AC107027.3, AC107072.1, AC107373.2, AC108025.1, AC108134.2, AC108142.1, AC108448.1, AC108463.2, AC108488.1, AC108673.2, AC108693.2, AC110285.5,
AC110769.2, AC112219.2, AC112220.2, AC112236.2, AC112242.1, AC112503.1, AC112907.1, AC112907.3, AC113194.1, AC113391.2, AC114271.1, AC114488.3, AC114489.1, AC114730.1, AC114956.1, AC114956.3, AC116021.1, AC116447.1, AC117394.2, AC118553.1, AC119677.1, AC120024.1, AC120114.2, AC120498.9, AC121338.2,
AC123912.2, AC123912.4, AC125494.1, AC126175.2, AC126177.2, AC127002.2, AC127024.2, AC127522.1, AC128687.2, AC128709.1, AC130343.2, AC130650.1, AC130651.1, AC131212.1, AC131235.3, AC131934.1, AC132872.1, AC133550.3, AC133552.5, AC134043.2, AC134349.1, AC134682.1, AC134772.1, AC135048.3, AC135050.5,
AC135178.4, AC135279.4, AC135782.3, AC137590.2, AC137630.3, AC138207.4, AC138466.1, AC139149.1, AC139530.1, AC142472.1, AC144831.1, AC145207.1, AC145207.6, AC145285.3, AC145285.6, AC147067.1, AC148477.4, AC211476.2, AC231533.1, AC233280.1, AC233728.1, AC239868.3, AC242426.2, AC242426.3, AC242988.1,
AC243547.2, AC243571.2, AC243585.2, AC243829.1, AC243830.2, AC244100.4, AC244453.2, AC245052.1, AC245088.2, AC245140.2, AC245884.8, AC246785.3, AC254629.1, ACAA1, ACAA2, ACACA, ACACB, ACAD10, ACAD11, ACAD9, ACADM, ACADSB, ACADVL, ACAN, ACAP1,
ACAP3, ACAT1, ACAT2, ACBD3, ACBD4, ACBD5, ACBD7, ACCS, ACD, ACE, ACER2, ACER3, ACHE, ACIN1, ACKR2, ACLY, ACO2, ACOT12, ACOT13, ACOT7, ACOT8, ACOX1, ACOX3, ACP1, ACP2,
ACP5, ACP6, ACP7, ACRBP, ACSF2, ACSF3, ACSL1, ACSL3, ACSL6, ACSL6-AS1, ACSM1, ACSM2B, ACSM3, ACSS2, ACSS3, ACTB, ACTG1, ACTG1P25, ACTL6A, ACTL6B, ACTMAP, ACTN1, ACTN1-DT, ACTN2, ACTN3,
ACTN4, ACTR10, ACTR1A, ACTR1B, ACTR2, ACTR3, ACTR3C, ACTR5, ACTR6, ACTR8, ACTRT3, ACVR1, ACVR1B, ACVR1C, ACVR2A, ACVR2B, ACVR2B-AS1, ACVRL1, ACY1, ACY3, ACYP1, ACYP2, AD000671.3, ADA, ADA2,
ADAM10, ADAM11, ADAM12, ADAM15, ADAM17, ADAM29, ADAM9, ADAMTS1, ADAMTS10, ADAMTS12, ADAMTS14, ADAMTS17, ADAMTS18, ADAMTS19, ADAMTS3, ADAMTS6, ADAMTS9, ADAMTSL1, ADAMTSL4, ADAMTSL5, ADAP1, ADAP2, ADARB1, ADARB2-AS1, ADAT1,
ADAT2, ADAT3, ADCK1, ADCK2, ADCY10, ADCY2, ADCY3, ADCY4, ADCY6, ADCY6-DT, ADCY7, ADCY8, ADCY9, ADD1, ADD2, ADD3, ADD3-AS1, ADGB, ADGB-DT, ADGRA3, ADGRB2, ADGRB3, ADGRE2, ADGRE3, ADGRE5,
ADGRF3, ADGRG1, ADGRL1, ADGRL1-AS1, ADGRL3, ADGRV1, ADH5, ADH6, ADHFE1, ADI1, ADIPOR1, ADIPOR2, ADISSP, ADK, ADM, ADM5, ADNP, ADNP-AS1, ADO, ADPGK, ADPGK-AS1, ADPRM, ADRA1A, ADRA1B, ADRA2A,
ADRA2B, ADRB1, ADRM1, ADSL, ADSS1, AEBP2, AEN, AF111167.1, AF111169.2, AF129075.2, AF129408.1, AF131216.4, AF213884.3, AFAP1-AS1, AFAP1L1, AFAP1L2, AFDN, AFF1, AFF3, AFF4, AFF4-DT, AFG1L, AFG2A, AFG2B, AFG3L1P,
AFG3L2, AFMID, AFTPH, AGAP1, AGAP2-AS1, AGAP3, AGBL2, AGBL4, AGBL5, AGFG1, AGFG2, AGGF1, AGK, AGK-DT, AGL, AGMAT, AGO1, AGO2, AGO3, AGO4, AGPAT1, AGPAT3, AGPAT4, AGPAT5, AGPS-DT,
AGRN, AGT, AGTPBP1, AGTRAP, AHCTF1, AHCY, AHCYL2, AHDC1, AHI1, AHI1-DT, AHNAK, AHRR, AHSA1, AHSA2P, AIDA, AIF1, AIF1L, AIFM1, AIG1, AIM2, AIMP1, AIMP2, AIP, AIRIM, AJ011931.1,
AJAP1, AJUBA, AK1, AK2, AK3, AK4, AK5, AK6, AK7, AK8, AK9, AKAP1, AKAP10, AKAP11, AKAP12, AKAP19, AKAP3, AKAP6, AKAP8, AKAP8L, AKAP9, AKIP1, AKIRIN2, AKNA, AKR1A1,
AKR1C1, AKR1D1, AKR7A2, AKT1, AKT1S1, AKT2, AKT3, AKTIP, AL008635.1, AL008718.2, AL020996.1, AL020997.2, AL021878.2, AL022157.1, AL023803.3, AL023806.1, AL031432.3, AL031665.2, AL031710.2, AL031848.2, AL031985.3, AL033504.1, AL033528.2, AL034428.1, AL034548.1,
AL035045.1, AL035420.3, AL035427.1, AL035701.1, AL049597.2, AL049629.1, AL049780.2, AL049796.1, AL049874.3, AL080276.2, AL080313.1, AL109614.1, AL109811.4, AL109935.1, AL109976.1, AL117332.1, AL118558.3, AL121761.1, AL121917.2, AL121944.1, AL122125.1, AL132655.3, AL132801.1, AL132857.1, AL133346.1,
AL133372.2, AL133396.2, AL135905.1, AL135924.2, AL136131.3, AL136172.1, AL136301.1, AL136307.1, AL136309.4, AL137009.1, AL137060.3, AL137784.2, AL137802.2, AL137856.1, AL138759.1, AL138762.1, AL138767.1, AL138831.1, AL138831.2, AL138966.2, AL138995.1, AL139099.4, AL139123.1, AL139130.1, AL139161.1,
AL139246.5, AL139286.2, AL139288.1, AL139412.1, AL157392.3, AL157888.1, AL157904.1, AL158151.3, AL158152.2, AL158211.3, AL158835.2, AL160291.1, AL160313.1, AL160408.2, AL161421.1, AL161669.3, AL161729.1, AL161756.1, AL161772.1, AL161785.3, AL161937.1, AL162171.1, AL162231.2, AL162258.2, AL162274.1,
AL162311.3, AL162497.1, AL353708.3, AL353771.1, AL353801.3, AL353803.5, AL354726.1, AL354824.1, AL354892.1, AL354919.2, AL355001.2, AL355075.4, AL355297.2, AL355310.1, AL355490.2, AL355816.2, AL356019.1, AL356441.1, AL356488.2, AL356859.1, AL357033.3, AL357078.1, AL357314.1, AL358072.1, AL358472.4,
AL358473.1, AL359182.1, AL359195.1, AL359232.1, AL359258.2, AL359397.1, AL359458.1, AL359752.1, AL359878.1, AL359915.1, AL360012.1, AL360181.1, AL360268.1, AL360270.1, AL360270.2, AL365181.1, AL365295.1, AL365356.4, AL365436.2, AL390816.2, AL391069.3, AL391097.2, AL392046.1, AL392086.1, AL442067.1,
AL445248.1, AL445471.2, AL445490.1, AL445645.1, AL449423.1, AL451069.2, AL451085.1, AL512288.1, AL512408.1, AL512598.1, AL512604.3, AL513211.1, AL583722.2, AL589843.1, AL589935.1, AL590705.1, AL590714.1, AL590787.1, AL591742.2, AL591845.1, AL592071.1, AL592166.1, AL592295.4, AL592430.2, AL592494.2,
AL596087.3, AL627171.1, AL645608.1, AL645608.2, AL645939.4, AL645941.3, AL662791.1, AL662844.3, AL662844.4, AL663074.1, AL683807.2, AL691403.2, AL731577.2, AL732314.6, ALAD, ALDH16A1, ALDH1A1, ALDH1A2, ALDH1B1, ALDH1L1, ALDH1L1-AS2, ALDH1L2, ALDH2, ALDH3A2, ALDH4A1,
ALDH5A1, ALDH6A1, ALDH7A1, ALDOA, ALDOC, ALG1, ALG10, ALG11, ALG12, ALG13, ALG14, ALG1L10P, ALG2, ALG3, ALG5, ALG8, ALG9, ALKAL2, ALKBH2, ALKBH4, ALKBH5, ALKBH6, ALKBH7, ALKBH8, ALMS1,
ALOX12B, ALOX15B, ALOX5, ALOXE3, ALPL, ALS2, ALX1, ALX4, ALYREF, AMACR, AMBRA1, AMD1, AMDHD2, AMER3, AMFR, AMIGO1, AMIGO2, AMIGO3, AMMECR1, AMMECR1L, AMN, AMN1, AMN1-AS1, AMOT, AMOTL1,
AMOTL2, AMPD2, AMPD3, AMT, AMZ2, AMZ2P1, ANAPC1, ANAPC10, ANAPC11, ANAPC13, ANAPC15, ANAPC16, ANAPC2, ANAPC4, ANAPC5, ANAPC7, ANG, ANGEL1, ANGEL2, ANGPTL4, ANGPTL6, ANK2, ANK3, ANKDD1A, ANKHD1,
ANKHD1-DT, ANKHD1-EIF4EBP3, ANKIB1, ANKLE2, ANKMY1, ANKMY2, ANKRA2, ANKRD1, ANKRD11, ANKRD11-AS2, ANKRD12, ANKRD13A, ANKRD13B, ANKRD13D, ANKRD16, ANKRD17, ANKRD17-DT, ANKRD20A11P, ANKRD23, ANKRD24, ANKRD26, ANKRD27, ANKRD28, ANKRD31, ANKRD34A,
ANKRD35, ANKRD36, ANKRD36BP2, ANKRD37, ANKRD39, ANKRD40, ANKRD42, ANKRD42-DT, ANKRD44, ANKRD45, ANKRD49, ANKRD50, ANKRD52, ANKRD53, ANKRD54, ANKRD6, ANKRD63, ANKRD9, ANKS1A, ANKS1B, ANKS3, ANKS6, ANKZF1, ANLN, ANO1,
ANO10, ANO3, ANO4, ANO6, ANO9, ANP32A, ANP32E, ANTKMT, ANTXR2, ANTXRL, ANXA11, ANXA2, ANXA2R, ANXA4, ANXA5, ANXA6, ANXA7, AOPEP, AOX1, AP000347.2, AP000547.3, AP000640.1, AP000692.2, AP000697.1, AP000757.2,
AP000763.4, AP000781.1, AP000842.1, AP000879.2, AP000892.1, AP000894.4, AP000911.1, AP000915.1, AP000915.2, AP000919.4, AP000936.1, AP000944.1, AP001062.2, AP001107.3, AP001107.5, AP001160.2, AP001160.3, AP001178.1, AP001267.1, AP001267.2, AP001267.4, AP001363.2, AP001412.1, AP001432.1, AP001437.1,
AP001453.1, AP001469.3, AP001496.2, AP001599.1, AP001619.1, AP001893.3, AP002433.1, AP002478.2, AP003064.2, AP003068.1, AP003419.2, AP003419.3, AP003471.1, AP003680.1, AP004609.1, AP004609.3, AP005057.1, AP005131.1, AP005203.1, AP005264.1, AP005329.3, AP005432.2, AP005436.3, AP006621.1, AP1AR,
AP1B1, AP1G1, AP1G2, AP1M1, AP1M2, AP1S1, AP1S2, AP1S3, AP2A1, AP2A2, AP2B1, AP2M1, AP2S1, AP3B1, AP3B2, AP3D1, AP3M1, AP3M2, AP3S1, AP3S2, AP4B1, AP4E1, AP4M1, AP4S1, AP5M1,
AP5Z1, APAF1, APBA1, APBA2, APBA3, APBB3, APC, APC2, APCDD1, APCDD1L, APCDD1L-DT, APEH, APEX1, APH1A, APH1B, API5, APIP, APLF, APLN, APLP1, APLP2, APOA4, APOA5, APOBEC3B, APOBEC3D,
APOC1, APOE, APOL1, APOL2, APOL3, APOL6, APOLD1, APOLTP, APOM, APOO, APOOL, APP, APP-DT, APPBP2, APPL2, APRT, APTR, APTX, AQP1, AQP10, AQP11, AQP3, AQP4-AS1, AQP6, AQR,
AR, ARAP1, ARAP2, ARAP2-AS1, ARAP3, ARB2A, ARC, ARCN1, AREG, AREL1, ARF1, ARF3, ARF4, ARF5, ARF6, ARFGAP1, ARFGAP2, ARFGAP3, ARFGEF1, ARFGEF1-DT, ARFGEF2, ARFIP1, ARFIP2, ARFRP1, ARG2,
ARGLU1, ARHGAP1, ARHGAP10, ARHGAP11B-DT, ARHGAP12, ARHGAP17, ARHGAP19, ARHGAP19-SLIT1, ARHGAP21, ARHGAP22, ARHGAP24, ARHGAP26, ARHGAP27, ARHGAP28, ARHGAP29-AS1, ARHGAP31, ARHGAP32, ARHGAP33, ARHGAP39, ARHGAP4, ARHGAP40, ARHGAP42, ARHGAP42-AS1, ARHGAP44, ARHGAP45,
ARHGAP5, ARHGAP6, ARHGAP9, ARHGDIA, ARHGEF1, ARHGEF10, ARHGEF10L, ARHGEF11, ARHGEF12, ARHGEF16, ARHGEF17, ARHGEF18, ARHGEF19, ARHGEF2, ARHGEF2-AS1, ARHGEF2-AS2, ARHGEF25, ARHGEF26, ARHGEF26-AS1, ARHGEF3, ARHGEF37, ARHGEF39, ARHGEF4, ARHGEF4-AS1, ARHGEF40,
ARHGEF6, ARHGEF7, ARHGEF7-AS2, ARHGEF9, ARID1A, ARID1B, ARID2, ARID3A, ARID3B, ARID4A, ARID4B, ARID5A, ARIH1, ARIH2, ARIH2OS, ARK2C, ARK2N, ARL1, ARL10, ARL11, ARL13B, ARL15, ARL16, ARL2, ARL2-SNX15,
ARL3, ARL4A, ARL5A, ARL5AP3, ARL5B, ARL5C, ARL6, ARL6IP1, ARL6IP4, ARL6IP6, ARLN, ARMC1, ARMC10, ARMC2, ARMC3, ARMC5, ARMC6, ARMC7, ARMC8, ARMC9, ARMCX1, ARMCX3, ARMCX5, ARMCX5-GPRASP2, ARMCX6,
ARMH1, ARMH2, ARMH4, ARPC1A, ARPC1B, ARPC2, ARPC3, ARPC4, ARPC4-TTLL3, ARPC5, ARPC5L, ARPP19, ARPP21, ARRB2, ARRDC1-AS1, ARRDC2, ARRDC3, ARRDC4, ARSA, ARSB, ARSG, ARSK, ART5, ARV1, ARVCF,
ASAH1, ASAH2, ASAP2, ASAP3, ASB1, ASB13, ASB16-AS1, ASB6, ASB7, ASB8, ASCC1, ASF1A, ASF1B, ASGR1, ASH1L, ASH2L, ASIC1, ASIC2, ASIC3, ASIC4, ASL, ASNS, ASPHD1, ASPHD2, ASPSCR1,
ASS1, ASTE1, ASTILCS, ASTN1, ASTN2, ASXL1, ASXL3, ATAD1, ATAD2, ATAD2B, ATAD3A, ATAD3B, ATAD5, ATAT1, ATE1, ATF1, ATF2, ATF3, ATF4, ATF5, ATF6, ATF6-DT, ATF6B, ATF7, ATF7-NPFF,
ATF7IP2, ATG10, ATG101, ATG12, ATG13, ATG16L1, ATG16L2, ATG2B, ATG3, ATG4A, ATG4B, ATG4C, ATG4D, ATG5, ATG7, ATG9A, ATG9B, ATIC, ATL1, ATL2, ATL3, ATM, ATMIN, ATN1, ATOH8,
ATOSA, ATOSB, ATOX1, ATP10D, ATP11A, ATP11B, ATP11C, ATP13A1, ATP13A4, ATP1A1, ATP1A1-AS1, ATP1A2, ATP1A3, ATP1B1, ATP1B2, ATP1B3, ATP23, ATP2A1, ATP2A1-AS1, ATP2A2, ATP2A3, ATP2B1, ATP2B1-AS1, ATP2B2, ATP2B4,
ATP2C1, ATP2C2, ATP5F1A, ATP5F1AP3, ATP5F1B, ATP5F1C, ATP5F1D, ATP5F1E, ATP5MC1, ATP5MC2, ATP5ME, ATP5MG, ATP5MGP3, ATP5MK, ATP5PB, ATP5PBP1, ATP5PD, ATP5PF, ATP5PO, ATP6AP1, ATP6AP1-DT, ATP6AP2, ATP6V0A1, ATP6V0CP3, ATP6V0D1,
ATP6V0D1-DT, ATP6V0E1, ATP6V0E2, ATP6V0E2-AS1, ATP6V1A, ATP6V1B1, ATP6V1B2, ATP6V1C1, ATP6V1D, ATP6V1E1, ATP6V1E2, ATP6V1FP1, ATP6V1G1, ATP6V1G2, ATP6V1G2-DDX39B, ATP6V1H, ATP7B, ATP8A1, ATP8A2, ATP8B1-AS1, ATP8B2, ATP8B3, ATP8B4, ATP8B5P, ATP9B,
ATPAF1, ATPAF2, ATPSCKMT, ATR, ATRAID, ATRN, ATRNL1, ATXN1, ATXN10, ATXN1L, ATXN2, ATXN2L, ATXN7, ATXN7L1, ATXN7L2, ATXN7L3, ATXN7L3-AS1, AUNIP, AUP1, AURKA, AURKAIP1, AURKB, AURKC, AUTS2, AVIL,
AVL9, AVPR1A, AVPR1B-DT, AXDND1, AXIN1, AXIN2, AXL, AZGP1, AZGP1P2, AZI2, AZIN1, AZIN2, B2M, B3GALNT2, B3GALT4, B3GALT5-AS1, B3GALT6, B3GALT9, B3GAT3, B3GNT3, B3GNT4, B3GNT5, B3GNT7, B3GNT8, B3GNT9,
B4GALNT4, B4GALT1, B4GALT1-AS1, B4GALT2, B4GALT3, B4GALT4, B4GALT5, B4GALT7, B4GAT1-DT, B9D1, B9D2, BABAM1, BABAM2, BACC1, BACE1, BACH2, BAD, BAG1, BAG3, BAG4, BAG5, BAG6, BAHCC1, BAIAP2, BAIAP2-DT,
BAIAP2L1, BAIAP3, BAK1, BANF1, BANP, BAP1, BARD1, BARHL1, BARX1, BARX1-DT, BASP1, BASP1-AS1, BATF2, BATF3, BAX, BAZ1A, BAZ1A-AS1, BAZ1B, BAZ2A, BAZ2B, BBC3, BBIP1, BBLN, BBOF1, BBS1,
BBS10, BBS12, BBS2, BBS5, BBS7, BBS7-DT, BBS9, BBX, BCAM, BCAP29, BCAP31, BCAR1, BCAR3, BCAS1, BCAS2, BCAS3, BCAS4, BCAT1, BCAT2, BCCIP, BCDIN3D-AS1, BCKDHA, BCKDHB, BCKDK, BCL10,
BCL2, BCL2L1, BCL2L11, BCL2L12, BCL2L13, BCL2L15, BCL2L2, BCL2L2-PABPN1, BCL3, BCL6, BCL7B, BCL7C, BCL9L, BCLAF1, BCO2, BCOR, BCORL1, BCR, BCRP4, BCRP8, BCS1L, BDKRB2, BDNF, BDNF-AS, BECN1,
BEND3, BEND4, BEND5, BEND6, BEND7, BEST1, BET1, BET1L, BEX2, BEX4, BFAR, BFSP1, BHLHE40, BICD1, BICD1-AS1, BICD2, BICDL1, BICRA, BICRAL, BIK, BIN1, BIN3, BIRC2, BIRC3, BIRC5,
BIRC6, BIVM, BKGD, BLCAP, BLM, BLOC1S1, BLOC1S2, BLOC1S3, BLTP1, BLTP2, BLTP3A, BLTP3B-DT, BLVRA, BLVRB, BLZF1, BMAL1, BMERB1, BMF, BMI1, BMP1, BMP2K, BMP2K-DT, BMP4, BMP7, BMP8A,
BMP8B, BMPER, BMPR1A, BMPR2, BMS1P1, BNC1, BNC2, BNC2-AS1, BNIP1, BNIP2, BNIP3L, BOC, BOD1, BOD1L1, BOLA1, BOLA3, BOLA3-DT, BOP1, BORA, BORCS5, BORCS7, BORCS8, BPGM, BPHL, BPIFB4,
BPNT1, BPTF, BRAF, BRAP, BRAT1, BRCA1, BRCA2, BRCC3, BRD1, BRD2, BRD3, BRD3OS, BRD7, BRD8, BRD9, BRD9P1, BRF1, BRF2, BRI3, BRI3BP, BRI3BPP1, BRINP1, BRINP2, BRINP3, BRIP1,
BRIX1, BRK1, BRK1P2, BRME1, BRMS1, BROX, BRPF1, BRPF3, BRSK1, BRSK2, BRWD1, BRWD3, BSCL2, BSDC1, BSG, BSN, BSN-DT, BST1, BSX, BTAF1, BTBD19, BTBD2, BTBD3, BTBD7, BTBD8,
BTD, BTF3, BTF3L4, BTG1, BTG2-DT, BTK, BTN2A2, BTNL12P, BTNL8, BTNL9, BTRC, BUB1, BUB1B, BUB3, BUD13, BUD13-DT, BUD23, BUD31, BX284668.6, BX323046.1, BX470209.1, BYSL, BZW1, BZW1-AS1, BZW2,
C10orf143, C10orf67, C10orf67-AS1, C10orf71, C10orf88, C10orf95, C10orf95-AS1, C11orf16, C11orf21, C11orf24, C11orf52, C11orf58, C11orf68, C11orf71, C11orf91, C11orf97, C11orf98, C12orf43, C12orf76, C14orf119, C14orf39, C15orf40, C15orf61, C16orf46, C16orf86,
C16orf89, C16orf95, C17orf100, C17orf113, C17orf58, C17orf67, C17orf75, C18orf32, C18orf54, C19orf12, C19orf25, C19orf38, C19orf44, C19orf47, C19orf48P, C19orf53, C19orf73, C19orf81, C1GALT1, C1orf105, C1orf122, C1orf141, C1orf159, C1orf167, C1orf174,
C1orf198, C1orf216, C1orf220, C1orf226, C1orf35, C1orf50, C1orf52, C1orf53, C1orf56, C1orf87, C1orf94, C1QBP, C1QL1, C1QL4, C1QTNF2, C1QTNF4, C1QTNF6, C1RL, C2, C20orf144, C20orf203, C20orf96, C21orf58, C21orf91, C22orf15,
C22orf23, C22orf39, C22orf46P, C2CD2, C2CD2L, C2CD3, C2CD4A, C2CD4C, C2CD5, C2orf15, C2orf42, C2orf69, C2orf76, C2orf92, C3AR1, C3orf38, C3orf52, C3orf80, C3orf86P, C4orf33, C4orf36, C4orf46, C5, C5AR1, C5orf15,
C5orf22, C5orf24, C5orf34, C5orf47, C5orf58, C6orf118, C6orf120, C6orf136, C6orf141, C6orf52, C6orf58, C6orf62, C7orf25, C8orf33, C8orf34-AS1, C8orf44, C8orf48, C8orf58, C8orf76, C8orf82, C9, C9orf163, C9orf43, C9orf72, C9orf78,
C9orf85, CA11, CA12, CA13, CA14, CA15P1, CA2, CA5B, CA5BP1, CA6, CA8, CA9, CAAP1, CAB39, CAB39L, CABIN1, CABLES1, CABLES2, CABP1, CABP1-DT, CABYR, CACFD1, CACHD1, CACNA1D, CACNA1F,
CACNA2D1, CACNA2D2, CACNA2D4, CACNB2, CACNB3, CACNB4, CACNG4, CACNG7, CACNG8, CACTIN, CACTIN-AS1, CACUL1, CACYBP, CAD, CADM4, CADPS, CAGE1, CALB1, CALCOCO1, CALCOCO2, CALCR, CALD1, CALHM5, CALM1, CALM2,
CALM3, CALML4, CALR, CALR3, CALU, CAMK1, CAMK1D, CAMK2D, CAMK2G, CAMK2N1, CAMK2N2, CAMK4, CAMKK2, CAMLG, CAMSAP1, CAMSAP2, CAMTA1, CAMTA2, CAND1, CAND2, CANT1, CANX, CAP1, CAP1P2, CAP2,
CAPN1, CAPN1-AS1, CAPN10, CAPN10-DT, CAPN12, CAPN13, CAPN15, CAPN2, CAPN5, CAPN7, CAPNS1, CAPNS2, CAPRIN1, CAPRIN2, CAPS2, CAPSL, CAPSL-DT, CAPZA1, CAPZA2, CAPZB, CARD10, CARD14, CARD19, CARD6, CARD8,
CARF, CARHSP1, CARHSP1-DT, CARMIL1, CARMIL3, CARNMT1, CARS1, CARS2, CARTPT, CASC2, CASC23, CASC3, CASC8, CASKIN2, CASP10, CASP2, CASP3, CASP6, CASP7, CASP8, CASP8AP2, CASP9, CAST, CASTOR1, CASTOR3P,
CASZ1, CAT, CATIP, CATIP-AS1, CATSPER2P1, CATSPER4, CATSPERD, CATSPERG, CAV1, CAV2, CAVIN3, CBFA2T2, CBFA2T3, CBFB, CBL, CBLB, CBLL1, CBLN3, CBR4, CBX1, CBX2, CBX3, CBX3P2, CBX4, CBX5,
CBX6, CBX7, CBY1, CC2D2B, CCAR1, CCAR2, CCDC102A, CCDC102B, CCDC106, CCDC107, CCDC112, CCDC116, CCDC117, CCDC12, CCDC120, CCDC121, CCDC124, CCDC125, CCDC126, CCDC127, CCDC13, CCDC134, CCDC136, CCDC137, CCDC14,
CCDC142, CCDC144NL, CCDC146, CCDC148, CCDC15, CCDC150, CCDC152, CCDC157, CCDC159, CCDC162P, CCDC163, CCDC167, CCDC169, CCDC169-SOHLH2, CCDC171, CCDC174, CCDC18, CCDC180, CCDC181, CCDC183, CCDC183-AS1, CCDC184, CCDC186, CCDC187, CCDC191,
CCDC192, CCDC22, CCDC24, CCDC25, CCDC27, CCDC28A, CCDC28A-AS1, CCDC28B, CCDC3, CCDC30, CCDC33, CCDC34, CCDC39-AS1, CCDC40, CCDC42, CCDC43, CCDC47, CCDC51, CCDC57, CCDC59, CCDC6, CCDC61, CCDC62, CCDC66, CCDC68,
CCDC7, CCDC74A, CCDC77, CCDC78, CCDC8, CCDC81, CCDC82, CCDC83, CCDC85A, CCDC85B, CCDC86, CCDC87, CCDC88A, CCDC88B, CCDC88C, CCDC88C-DT, CCDC9, CCDC90B, CCDC91, CCDC92, CCDC92B, CCDC93, CCDC97, CCDC9B, CCHCR1,
CCKBR, CCL2, CCL22, CCL27, CCL3-AS1, CCM2, CCM2L, CCN1, CCN2, CCN3, CCNA1, CCNA2, CCNB1, CCNB1IP1, CCNB2, CCNC, CCND1, CCND2, CCND3, CCNDBP1, CCNE1, CCNE2, CCNF, CCNG1, CCNG2,
CCNI, CCNK, CCNL1, CCNL2, CCNO, CCNO-DT, CCNQ, CCNT1, CCNT2, CCNY, CCNYL1, CCP110, CCPG1, CCR10, CCR3, CCR5AS, CCR6, CCRL2, CCS, CCSAP, CCSER1, CCSER2, CCT2, CCT3, CCT4,
CCT5, CCT6A, CCT6B, CCT6P1, CCT7, CCT8, CCZ1B, CCZ1P1, CD101-AS1, CD109, CD151, CD164, CD164L2, CD19, CD24, CD244, CD27-AS1, CD276, CD2AP, CD2BP2, CD300LB, CD300LD, CD33, CD37, CD4,
CD40, CD44, CD46, CD47, CD5, CD53, CD55, CD58, CD59, CD63, CD63-AS1, CD68, CD70, CD72, CD79B, CD81, CD81-AS1, CD82, CD83, CD83P1, CD8A, CD9, CD99L2, CD99P1, CDAN1,
CDC123, CDC14A, CDC14B, CDC16, CDC20, CDC20-DT, CDC20B, CDC23, CDC25A, CDC25B, CDC25C, CDC26, CDC27, CDC34, CDC37, CDC37L1, CDC37L1-DT, CDC40, CDC42, CDC42BPA, CDC42BPB, CDC42BPG, CDC42EP1, CDC42EP2, CDC42EP3,
CDC42EP4, CDC42SE1, CDC42SE2, CDC45, CDC50A, CDC6, CDC7, CDC73, CDCA2, CDCA3, CDCA4, CDCA5, CDCA7P1, CDCA8, CDCP1, CDH12, CDH13-AS2, CDH15, CDH19, CDH20, CDH23, CDH24, CDH26, CDH3, CDH3-AS1,
CDH4-AS2, CDH7, CDH8-AS1, CDH9, CDHR2, CDHR3, CDIN1, CDIP1, CDIPT, CDIPTOSP, CDK1, CDK10, CDK11A, CDK11B, CDK12, CDK13, CDK14, CDK15, CDK16, CDK17, CDK18, CDK19, CDK2, CDK20, CDK2AP1,
CDK2AP2, CDK4, CDK5, CDK5RAP1, CDK5RAP2, CDK5RAP3, CDK6, CDK6-AS1, CDK7, CDK8, CDK9, CDKL1, CDKL2, CDKL3, CDKL5, CDKN1B, CDKN1C, CDKN2A, CDKN2AIP, CDKN2B, CDKN2B-AS1, CDKN2C, CDKN2D, CDNF, CDR2
